TMEM126B (Homo sapiens): relations recorded in curated interaction databases

TMEM126B interacts with ACAD9 (IntAct/BioGRID) [PMID 24344204, 33961781]; AIFM1 (IntAct/BioGRID) [PMID 29568061]; AKT1 (BioGRID) [PMID 29464284]; APEX1 (BioGRID) [PMID 28986522]; APLNR (IntAct/BioGRID) [PMID 28514442, 33961781]; APOO (BioGRID) [PMID 32877691]; APP (BioGRID) [PMID 21832049]; CACNG4 (BioGRID) [PMID 26186194]; DHX15 (BioGRID) [PMID 22939629]; DHX9 (BioGRID) [PMID 22939629]; DNAJC30 (BioGRID) [PMID 33957083]; ECSIT (IntAct/BioGRID) [PMID 24344204, 26186194, 28514442, 33961781]; ESR2 (BioGRID) [PMID 29509190]; GLMP (IntAct/BioGRID) [PMID 28514442, 33961781]; GPR17 (BioGRID) [PMID 33961781]; GPR182 (BioGRID) [PMID 33961781]; HIF1AN (BioGRID) [PMID 26972000]; HNF4A (BIND) [PMID 14988562]; IMMP1L (IntAct/BioGRID) [PMID 31617661]; IMMP2L (IntAct/BioGRID) [PMID 31617661]; MAGEA8 (BioGRID) [PMID 33961781]; MFSD4A (BioGRID) [PMID 33961781]; MRFAP1L1 (IntAct/BioGRID) [PMID 25416956]; NDUFA13 (IntAct/BioGRID) [PMID 24344204, 28514442, 33961781]; NDUFAF1 (IntAct/BioGRID) [PMID 24344204, 26186194, 28514442, 33961781].
TMEM126B interacts with NDUFAF3 (BioGRID) [PMID 33961781]; NDUFAF4 (BioGRID) [PMID 33961781]; NDUFB11 (IntAct/BioGRID) [PMID 28514442, 33961781]; NDUFB5 (BioGRID) [PMID 33961781]; NDUFC2 (IntAct/BioGRID) [PMID 26186194, 28514442, 33961781]; NDUFS1 (BioGRID) [PMID 22939629]; NDUFS3 (BioGRID) [PMID 26186194, 33961781]; NDUFS5 (BioGRID) [PMID 33961781]; OMA1 (IntAct/BioGRID) [PMID 31617661]; ONECUT1 (BIND) [PMID 14988562]; OPRL1 (BioGRID) [PMID 33961781]; PARL (IntAct/BioGRID) [PMID 31617661]; PDCD1 (IntAct/BioGRID) [PMID 28514442, 33961781]; SCO1 (IntAct/BioGRID) [PMID 29568061]; SFXN1 (IntAct/BioGRID) [PMID 29568061, 34079125]; SLC18A2 (BioGRID) [PMID 33961781]; SLC22A4 (BioGRID) [PMID 33961781]; SLC22A6 (BioGRID) [PMID 33961781]; SLC25A51 (BioGRID) [PMID 32877691]; SPACA1 (BioGRID) [PMID 26186194]; SUGP2 (BioGRID) [PMID 22939629]; TIMMDC1 (IntAct/BioGRID) [PMID 24344204, 26186194, 33961781].
TMEM126B is in a complex with ACAD9 (IntAct) [PMID 14681455, 32320651]; COA1 (IntAct) [PMID 14681455, 32320651]; ECSIT (IntAct) [PMID 14681455, 32320651]; NDUFAF1 (IntAct) [PMID 14681455, 32320651]; TMEM186 (IntAct) [PMID 14681455, 32320651].